decreased vegetative cell population growth (part 4 of 4)
Schizosaccharomyces pombe, PomBase single-locus phenotype annotations

A cell population phenotype in which the growth of a population of cells is decreased relative to normal in the vegetative growth phase of the life cycle. Decreased growth may reflect a reduced growth rate (i.e. slower growth), growth that occurs to a lesser extent than normal, or both.

Identifier: FYPO:0001355
Synonyms: reduced vegetative cell population growth
Parent terms: is a decreased cell population growth; is a abnormal vegetative cell population growth; is a viable vegetative cell population
Child terms with annotated genes: decreased cell population growth at low temperature (463); decreased cell population growth at high temperature (430); decreased cell population growth on ammonia nitrogen source (15); decreased cell population growth on proline nitrogen source (499); decreased cell population growth on galactose carbon source (453); decreased cell population growth on glycerol/ethanol carbon source (27); decreased cell population growth on glycerol carbon source (688); decreased cell population growth on raffinose carbon source (2); decreased cell population growth on sucrose carbon source (409); decreased cell population growth on trehalose carbon source (1); decreased cell population growth on glucose carbon source (265); abolished vegetative cell population growth (217); decreased cell population growth on gluconate carbon source (15); decreased cell population growth on maltose carbon source (397); decreased anaerobic cell population growth (8); decreased cell population growth during glucose starvation (581); decreased cell population growth on non-fermentable carbon source (1); decreased vegetative cell population growth during phosphate starvation (1); progressively decreasing vegetative cell population growth rate (1); progressively decreasing vegetative cell population growth rate followed by return to normal growth rate (1); decreased cell population growth on serine nitrogen source (541); decreased cell population growth on phenylalanine nitrogen source (12); decreased cell population growth on leucine nitrogen source (1); decreased cell population growth on alanine nitrogen source (1); decreased vegetative cell population growth on low glucose (70); decreased cell population growth on arginine nitrogen source (17); decreased cell population growth on cysteine nitrogen source (4); decreased cell population growth on isoleucine nitrogen source (9); decreased cell population growth on methionine nitrogen source (3); decreased cell population growth on glutamate nitrogen source (557); decreased cell population growth on lysine nitrogen source (525); decreased cell population growth on fructose carbon source (134); decreased cell population growth on ethanol carbon source (334); decreased cell population growth on lysine and proline nitrogen source (898); decreased cell population growth on lysine and serine nitrogen source (555); decreased cell population growth on xylose carbon source (348); decreased cell population growth on mannitol carbon source (424); decreased cell population growth on glycerol and galactose carbon source (273); decreased vegetative cell population growth after short incubation in hydroxyurea (3)
Further genes annotated only to more specific terms: 1732

Genes whose perturbation gives this phenotype, continued:
- SPOM_SPAC683.02C: SPAC683.02cdelta (deletion, cell growth assay) PMID:37787768
- nrm1: nrm1delta (deletion, cell growth assay) PMID:37787768
- cdt2: cdt2delta (deletion, cell growth assay) PMID:37787768; cdt2delta (deletion, cell growth assay) PMID:16252005
- sty1: sty1delta (deletion, cell growth assay) PMID:15821139; sty1delta (deletion, cell growth assay) PMID:18665268
- ark1: ark1-T8 (unknown, Not assayed or wild type, cell growth assay) PMID:21712547; ark1-T7 (unknown, Not assayed or wild type, cell growth assay) PMID:21712547; ark1-T11 (unknown, Not assayed or wild type, cell growth assay) PMID:21712547
- fft3 (protein Fft3): fft3delta (deletion, cell growth assay) PMID:28218250; fft3delta (deletion, cell growth assay) PMID:18422602
- cdc18: cdc18+ (wild_type, Overexpression, cell growth assay) PMID:7916658; cdc18deltaCDK1-5 (amino_acid_mutation, Not assayed or wild type, cell growth assay) PMID:9353247
- cdc42: GFP-cdc42 (fusion_or_chimera, Not assayed or wild type, cell growth assay) PMID:25837586; cdc42-T17N (amino_acid_mutation, Overexpression, cell growth assay) PMID:7923372; cdc42-mCherrySW-2ritC (fusion_or_chimera, Not assayed or wild type, cell growth assay) PMID:39333500; 2 more
- alp11 (tubulin-specific chaperone cofactor B): alp11-1-118 (partial_amino_acid_deletion, Not assayed or wild type, cell growth assay) PMID:10905343
- vps17: vps17delta (deletion, cell growth assay) PMID:27053105
- pcf11: pcf11+ (wild_type, Knockdown, cell growth assay) PMID:27582274
- cor1: cor1delta (deletion, cell growth assay) PMID:37787768
- SPOM_SPNCRNA.989: SPNCRNA.989delta (deletion, cell growth assay) PMID:34984977
- spp1: spp1-14 (unknown, Not assayed or wild type, cell growth assay) PMID:11160827; spp1-4 (unknown, Not assayed or wild type, cell growth assay) PMID:11160827
- cyc3: cyc3delta (deletion, cell growth assay) PMID:37787768; cyc3delta (deletion, cell growth assay) PMID:18665268
- nup211: nup211-Cdelta129 (partial_amino_acid_deletion, Not assayed or wild type, cell growth assay) PMID:41974504; nup211-(1709-1837)-RLQ-AAA (amino_acid_deletion_and_mutation, Overexpression, cell growth assay) PMID:41974504; nup211-(1709-1837)-RDD-AAA (amino_acid_deletion_and_mutation, Overexpression, cell growth assay) PMID:41974504; 11 more
- dhm2 (protein dhm2): dhm2delta (deletion, cell growth assay) PMID:37787768
- dom34: dom34delta (deletion, cell growth assay) PMID:37787768
- mst1: mst1-L344S (amino_acid_mutation, Not assayed or wild type, cell growth assay) PMID:30992049
- mrpl1: mrpl1delta (deletion, cell growth assay) PMID:18665268; mrpl1delta (deletion, cell growth assay) PMID:37787768
- ctr5: ctr5delta (deletion, microscopy) PMID:25651869
- rad4 (BRCT domain protein Rad4): rad4-116 (amino_acid_mutation, Not assayed or wild type, cell growth assay) PMID:9268024
- trx1: trx1delta (deletion, cell growth assay) PMID:25552606
- alp7: alp7+ (wild_type, Overexpression, microscopy) PMID:14742702
- rps002: rps002delta (deletion, cell growth assay) PMID:37787768
- rps1002: rps1002delta (deletion, cell growth assay) PMID:37787768
- mis19: eic1-N106K (amino_acid_mutation, Not assayed or wild type, cell growth assay) PMID:29804820; eic1-F102S (amino_acid_mutation, Not assayed or wild type, cell growth assay) PMID:29804820; eic1-R105I (amino_acid_mutation, Not assayed or wild type, cell growth assay) PMID:29804820
- rsm1: rsm1delta (deletion, cell growth assay) PMID:41974504
- mpn1: mpn1delta (deletion, cell growth assay) PMID:23861937; mpn1delta (deletion, cell growth assay) PMID:37787768
- erd1 (EXS domain-containing protein): erd1delta (deletion, cell growth assay) PMID:23861937
- utp16 (U3 snoRNP-associated protein Utp16): utp16delta (deletion, cell growth assay) PMID:37787768
- pma1: pma1- (unknown, Not assayed or wild type, cell growth assay) PMID:2878925
- ght5: ght5delta (deletion, cell growth assay) PMID:37787768
- mis6: mis6-302 (amino_acid_mutation, Not assayed or wild type, cell growth assay) PMID:18493607; mis6-302 (amino_acid_mutation, Not assayed or wild type, cell growth assay) PMID:23267073
- spc7: spc7-12TA (amino_acid_mutation, Not assayed or wild type, cell growth assay) PMID:22660415; spc7-23 (nucleotide_mutation, Not assayed or wild type, cell growth assay) PMID:24497846
- cox5: cox5delta (deletion, cell growth assay) PMID:37787768
- hsp104: hsp104delta (deletion, cell growth assay) PMID:34984977
- wpl1: wpl1delta (deletion, cell growth assay) PMID:37787768
- pyp3: pyp3delta (deletion, cell growth assay) PMID:37787768
- zwf1: zwf1delta (deletion, cell growth assay) PMID:28667014
- sec28 (coatomer epsilon subunit protein): sec28delta (deletion, cell growth assay) PMID:27053105
- coa6: coa6delta (deletion, cell growth assay) PMID:37787768
- mcm2: mcm2+ (wild_type, Overexpression, cell growth assay) PMID:8838655
- ump1: ump1delta (deletion, cell growth assay) PMID:39473973
- fsc1: fsc1delta (deletion, cell growth assay) PMID:37787768
- int6: int6delta (deletion, cell growth assay) PMID:37787768
- sft1: sft1delta (deletion, cell growth assay) PMID:37787768
- pbr1 (putative dehydrogenase): pbr1+ (wild_type, Knockdown, cell growth assay) PMID:37162093
- dbp3: dbp3delta (deletion, cell growth assay) PMID:37787768
- sgt1: sgt1+ (wild_type, Knockdown, cell growth assay) PMID:16408318
- iec3: iec3delta (deletion, cell growth assay) PMID:37787768
- rps602: rps602delta (deletion, cell growth assay) PMID:37787768
- rps001: rps001delta (deletion, cell growth assay) PMID:37787768
- trm5: trm5delta (deletion, cell growth assay) PMID:37787768
- spo4: spo4delta (deletion, cell growth assay) PMID:15821139
- pog1: pog1delta (deletion, cell growth assay) PMID:17868468
- met8: met8delta (deletion, cell growth assay) PMID:18665268
- ilv5: ilv5delta (deletion, cell growth assay) PMID:37787768; ilv5delta (deletion, cell growth assay) PMID:27168121
- rad54 (DNA repair protein): rad54delta (deletion, cell growth assay) PMID:15367656; rad54delta (deletion, cell growth assay) PMID:25669599
- dis3: dis3-54 (amino_acid_mutation, Not assayed or wild type, cell growth assay) PMID:3409871; dis3-54 (amino_acid_mutation, Not assayed or wild type, cell growth assay) PMID:20129053
- put2: put2delta (deletion, cell growth assay) PMID:37787768
- ssr4: ssr4delta (deletion, cell growth assay) PMID:37787768
- cwf15: cwf15-32 (unknown, Not assayed or wild type, cell growth assay) PMID:29162938
- exg1: exg1delta (deletion, cell growth assay) PMID:34984977
- nca2: nca2delta (deletion, cell growth assay) PMID:37787768
- ssb3: ssb3delta (deletion, cell growth assay) PMID:25669599
- csm1: csm1delta (deletion, cell growth assay) PMID:21633354
- mrc1: mrc1delta (deletion, cell growth assay) PMID:34984977
- aut12: mon1delta (deletion, cell growth assay) PMID:27053105
- sid2: sid2-PD11 (unknown, Not assayed or wild type, cell growth assay) PMID:10924454; sid2-250 (amino_acid_mutation, Not assayed or wild type, cell growth assay) PMID:20805322
- SPOM_SPNCRNA.1130: SPNCRNA.1130+ (wild_type, Overexpression, cell growth assay) PMID:34984977
- rho1: rho1+ (wild_type, Overexpression, cell growth assay) PMID:9491802; rho1+ (wild_type, Overexpression, cell growth assay) PMID:11737264; rho1-T20N (amino_acid_mutation, Overexpression, cell growth assay) PMID:9491802; 1 more
- lcf1 (long-chain-fatty-acid-CoA ligase Lcf1): lcf1delta (deletion, cell growth assay) PMID:34984977
- zhf1: zhf1delta (deletion, cell growth assay) PMID:11886869
- tip41: tip41delta (deletion, cell growth assay) PMID:25552606
- psg1 (protein psg1): psg1delta (deletion, cell growth assay) PMID:37787768
- mim1: mim1delta (deletion, cell growth assay) PMID:37787768; mim1delta (deletion, cell growth assay) PMID:33138913
- trz1: trz1-1 (unknown, Not assayed or wild type, cell growth assay) PMID:23928301
- cti1: cti1delta (deletion, cell growth assay) PMID:37787768
- lem2: lem2delta (deletion, cell growth assay) PMID:26744419
- eaf7: eaf7delta (deletion, cell growth assay) PMID:37787768
- ppr10: ppr10delta (deletion, cell growth assay) PMID:37787768
- gpd2: gpd2delta (deletion, cell growth assay) PMID:34984977
- met16: met16delta (deletion, cell growth assay) PMID:18665268; met16delta (deletion, cell growth assay) PMID:37787768
- csk1: csk1delta (deletion, cell growth assay) PMID:15821139; csk1delta (deletion, microscopy) PMID:25651869; csk1delta (deletion, cell growth assay) PMID:37787768; 1 more
- aps1: aps1delta (deletion, cell growth assay) PMID:37787768; aps1delta (deletion, cell growth assay) PMID:27053105
- hpz2: hpz2delta (deletion, cell growth assay) PMID:37787768
- his1: his1delta (deletion, cell growth assay) PMID:37787768
- npr3: npr3delta (deletion, cell growth assay) PMID:26689777
- slc1: slc1delta (deletion, cell growth assay) PMID:37787768
- rfc3: rfc3-38 (unknown, Not assayed or wild type, cell growth assay) PMID:10588638; rfc3-39 (unknown, Not assayed or wild type, cell growth assay) PMID:10588638
- ccc2: ccc2delta (deletion, cell growth assay) PMID:27168121
- adf1 (cofilin): adf1-KMC (amino_acid_mutation, Not assayed or wild type, cell growth assay) PMID:16467379; adf1-M3 (amino_acid_mutation, Not assayed or wild type, cell growth assay) PMID:22024167; adf1-M2A (amino_acid_mutation, Not assayed or wild type, cell growth assay) PMID:22024167; 3 more
- mtq2: mtq2delta (deletion, cell growth assay) PMID:38269097
- wsp1: wsp1::leu1+ (disruption, Not assayed or wild type, cell growth assay) PMID:11076964; wsp1delta (deletion, cell growth assay) PMID:16087707
- ryh1: hos1-M6 (unknown, Not assayed or wild type, cell growth assay) PMID:9748434; ryh1delta (deletion, cell growth assay) PMID:21850271; ryh1delta (deletion, cell growth assay) PMID:37787768; 2 more
- wdr70: wdr70delta (deletion, cell growth assay) PMID:27098497; wdr70-DWD (amino_acid_mutation, Not assayed or wild type, cell growth assay) PMID:27098497
- mcm4: mcm4-KR (amino_acid_mutation, Overexpression, cell growth assay) PMID:11973289; mcm4+ (wild_type, Overexpression, cell growth assay) PMID:9383050; mcm4-KA (amino_acid_mutation, Overexpression, cell growth assay) PMID:11973289; 1 more
- asi1: asi1+ (wild_type, Knockdown, cell growth assay) PMID:37162093
- rad55: rad55delta (deletion, cell growth assay) PMID:25669599
- tti1: tti1-CKO (wild_type, Knockdown, cell growth assay) PMID:34686329; tti1-AID (fusion_or_chimera, Not assayed or wild type, cell growth assay) PMID:34686329
- SPOM_SPBC12D12.05C (calcium-binding subfamily carrier protein): SPBC12D12.05cdelta (deletion, cell growth assay) PMID:37787768
- rok1: rok1delta (deletion, cell growth assay) PMID:37787768
- agl1: agl1delta (deletion, cell growth assay) PMID:37787768
- cdc4: cdc4-s16 (unknown, Not assayed or wild type, cell growth assay) PMID:30928696; cdc4-8 (amino_acid_mutation, Not assayed or wild type, cell growth assay) PMID:15743909; cdc4-8 (amino_acid_mutation, Not assayed or wild type, cell growth assay) PMID:10371213; 3 more
- cut7: cut7-22 (amino_acid_mutation, cell growth assay) PMID:18418055
- rpp201 (ribosomal protein P2): rpp201delta (deletion, cell growth assay) PMID:37787768
- erd2: erd2delta (deletion, cell growth assay) PMID:27053105; erd2delta (deletion, cell growth assay) PMID:38360270
- dak1: dak1+ (wild_type, Overexpression, cell growth assay) PMID:20396879; dak1delta (deletion, cell growth assay) PMID:20396879
- pxr1: pxr1delta (deletion, cell growth assay) PMID:37787768
- ftp105: hid1delta (deletion, cell growth assay) PMID:37787768
- mas5: mas5delta (deletion, cell growth assay) PMID:15797925; mas5delta (deletion, cell growth assay) PMID:33225241
- imp1: imp1delta (deletion, cell growth assay) PMID:15937127
- pub1: pub1-82 (unknown, Not assayed or wild type, cell growth assay) PMID:23813957; pub1delta (deletion, cell growth assay) PMID:37787768
- rad50 (DNA repair protein Rad50): rad50-C1G (amino_acid_mutation, Not assayed or wild type, cell growth assay) PMID:30104346; rad50-K1187E (amino_acid_mutation, Not assayed or wild type, cell growth assay) PMID:21441914; rad50delta (deletion, cell growth assay) PMID:37787768; 4 more
- alp13: alp13delta (deletion, microscopy) PMID:25651869; alp13delta (deletion, cell growth assay) PMID:33511417
- hub1: hub1-DD (amino_acid_deletion_and_mutation, Not assayed or wild type, cell growth assay) PMID:15620657
- SPOM_SPCC24B10.18 (uncharacterized protein): SPCC24B10.18delta (deletion, cell growth assay) PMID:37787768
- lsm1: lsm1delta (deletion, cell growth assay) PMID:25552606; lsm1delta (deletion, cell growth assay) PMID:39333464
- srm1: srm1delta (deletion, cell growth assay) PMID:37787768
- dep1: dep1delta (deletion, cell growth assay) PMID:37787768
- pep12: pep12delta (deletion, cell growth assay) PMID:21757403
- seb1: seb1-K121E (amino_acid_mutation, Not assayed or wild type, cell growth assay) PMID:28367989; seb1-S22D (amino_acid_mutation, Not assayed or wild type, cell growth assay) PMID:28367989; seb1+ (wild_type, Knockdown, cell growth assay) PMID:27582274; 6 more
- rpt2: mts2-1 (unknown, cell growth assay) PMID:21324894
- SPOM_SPNCRNA.941: SPNCRNA.236delta145-922 (partial_nucleotide_deletion, cell growth assay) PMID:34984977
- spt3: spt3delta (deletion, cell growth assay) PMID:21642955
- arg1: arg1delta (deletion, cell growth assay) PMID:27168121
- cwf16: cwf16delta (deletion, cell growth assay) PMID:37787768
- SPOM_SPAC1F12.10C (NADPH-hemoprotein reductase): SPAC1F12.10cdelta (deletion, cell growth assay) PMID:37787768
- mrl1: mrl1delta (deletion, cell growth assay) PMID:37787768
- rpl1702 (60S ribosomal protein uL22): rpl1702delta (deletion, cell growth assay) PMID:37787768
- sdh1: sdh1delta (deletion, cell growth assay) PMID:37787768
- kgd2: kgd2delta (deletion, cell growth assay) PMID:37787768
- sei1 (seipin): sei1delta (deletion, cell growth assay) PMID:37787768
- dfp1: him1-motif-M-mut (amino_acid_mutation, Not assayed or wild type, cell growth assay) PMID:11402029; dfp1-motif-M (partial_amino_acid_deletion, Not assayed or wild type, cell growth assay) PMID:11402029; him1-3E (amino_acid_mutation, Not assayed or wild type, cell growth assay) PMID:11402029; 3 more
- gdt2: gdt2delta (deletion, cell growth assay) PMID:42742843
- eso1: eso1deltaN597 (partial_amino_acid_deletion, Not assayed or wild type, cell growth assay) PMID:10779336
- cds1 (replication checkpoint kinase cds1): cds1delta (deletion, cell growth assay) PMID:15821139
- efr3: efr3delta (deletion, cell growth assay) PMID:25552606; efr3delta (deletion, cell growth assay) PMID:29975157
- tea2: tea2delta (deletion, cell growth assay) PMID:37787768
- itr2: itr2-IM49 (unknown, Not assayed or wild type, cell growth assay) PMID:9560432
- cdc7: cdc7-24 (unknown, Not assayed or wild type, cell growth assay) PMID:15743909; cdc7-24 (unknown, Not assayed or wild type, cell growth assay) PMID:20805322; cdc7-PD32 (unknown, Not assayed or wild type, cell growth assay) PMID:10924454; 2 more
- SPOM_SPAC823.09C: SPAC823.09cdelta (deletion, cell growth assay) PMID:37787768
- yta12: yta12delta (deletion, cell growth assay) PMID:37787768
- ath1: ath1delta (deletion, cell growth assay) PMID:37787768
- yip3: yip3delta (deletion, cell growth assay) PMID:37787768
- SPOM_SPBC17A3.05C: SPBC17A3.05cdelta (deletion, cell growth assay) PMID:37787768
- vrp1: vrp1delta (deletion, cell growth assay) PMID:16087707
- rbd1: rbd1delta (deletion, cell growth assay) PMID:25552606
- rad51: rad51delta (deletion, cell growth assay) PMID:34292936; rad51delta (deletion, cell growth assay) PMID:27053105; rad51delta (deletion, cell growth assay) PMID:15367656; 1 more
- sir1 (sulfite reductase beta subunit Sir1): sir1delta (deletion, cell growth assay) PMID:18665268; sir1delta (deletion, cell growth assay) PMID:25552606
- mcs4 (response regulator Mcs4): mcs4delta (deletion, cell growth assay) PMID:37787768
- rgf3: rgf3+ (wild_type, Knockdown, cell growth assay) PMID:37039135
- ste20: ste20-3 (unknown, Not assayed or wild type, cell growth assay) PMID:10467002; ste20delta (deletion, cell growth assay) PMID:10467002
- gar2: gar2delta (deletion, cell growth assay) PMID:37787768; gar2::ura4+ (disruption, cell growth assay) PMID:7596817
- SPOM_SPCC63.06: wdr89delta (deletion, cell growth assay) PMID:34984977
- ach1: ach1delta (deletion, cell growth assay) PMID:37787768
- get2 (GET complex subunit Get2): get2delta (deletion, cell growth assay) PMID:25552606
- rrf1: rrf1delta (deletion, cell growth assay) PMID:37787768; rrf1delta (deletion, cell growth assay) PMID:18782833
- ngg1: ngg1delta (deletion, cell growth assay) PMID:18665268; ngg1delta (deletion, cell growth assay) PMID:25669599
- pan5 (2-dehydropantoate 2-reductase): pan5delta (deletion, cell growth assay) PMID:37787768
- shr3 (chaperone protein Shr3): shr3delta (deletion, cell growth assay) PMID:27053105
- SPOM_SPAC1F5.03C: SPAC1F5.03cdelta (deletion, cell growth assay) PMID:37787768
- sod1: sod1delta (deletion, cell growth assay) PMID:39761853; sod1delta (deletion, cell growth assay) PMID:27005325
- coq3: coq3delta (deletion, cell growth assay) PMID:18665268
- apl6: apl6delta (deletion, cell growth assay) PMID:21850271
- hst4: hst4deltaC (partial_amino_acid_deletion, Not assayed or wild type, cell growth assay) PMID:34608864; hst4delta (deletion, cell growth assay) PMID:37787768; hst4delta (deletion, cell growth assay) PMID:25552606; 2 more
- rpl2401: rpl2401delta (deletion, cell growth assay) PMID:37787768
- tea5: tea5delta (deletion, cell growth assay) PMID:15821139
- cid14: cid14delta (deletion, cell growth assay) PMID:20129053
- SPOM_SPAC24B11.05: ifn1+ (wild_type, Overexpression, cell growth assay) PMID:41744897
- cpp1 (protein farnesyltransferase beta subunit Cpp1): cpp1delta (deletion, cell growth assay) PMID:27053105
- rpm1: rpm1delta (deletion, cell growth assay) PMID:18665268
- dsk1: dsk1+ (wild_type, Overexpression, cell growth assay) PMID:8485317; dsk1::ura4 (disruption, Null, cell growth assay) PMID:8485317; dsk1delta (deletion, cell growth assay) PMID:15821139
- vps66: vps66delta (deletion, cell growth assay) PMID:37787768
- cdc12: cdc12-112 (amino_acid_mutation, Not assayed or wild type, cell growth assay) PMID:26702831; cdc12-112 (amino_acid_mutation, Not assayed or wild type, cell growth assay) PMID:15743909
- cdc25: cdc25-22 (amino_acid_mutation, Not assayed or wild type, cell growth assay) PMID:20974849
- iss10: iss10delta (deletion, cell growth assay) PMID:33574613
- cgs2 (dual-specifity cAMP/cGMP phosphodiesterase Cgs2): cgs2+ (wild_type, Overexpression, cell growth assay) PMID:1318497
- puf2: puf2delta (deletion, cell growth assay) PMID:27053105
- git3: git3delta (deletion, cell growth assay) PMID:34984977
- pgp1: pgp1delta (deletion, cell growth assay) PMID:37787768
- rqh1: rad12-502 (amino_acid_mutation, Not assayed or wild type, cell growth assay) PMID:32541066; rqh1-K547A (amino_acid_mutation, Not assayed or wild type, cell growth assay) PMID:32541066; rqh1delta (deletion, cell growth assay) PMID:9184215
- caf1: caf1delta (deletion, cell growth assay) PMID:37787768; caf1delta (deletion, cell growth assay) PMID:27053105
- ade8: ade8delta (deletion, cell growth assay) PMID:37787768
- dak2: dak2delta (deletion, cell growth assay) PMID:37787768; dak2+ (wild_type, Overexpression, cell growth assay) PMID:20396879
- wis2: wis2delta (deletion, cell growth assay) PMID:37787768
- byr1: byr1delta (deletion, cell growth assay) PMID:15821139
- SPOM_SPCC825.01 (ATP-binding cassette protein): SPCC825.01delta (deletion, cell growth assay) PMID:37787768
- flx1 (FAD transporter): flx1delta (deletion, cell growth assay) PMID:37787768
- SPOM_SPBC2A9.02 (NAD-dependent epimerase/dehydratase family protein): SPBC2A9.02delta (deletion, cell growth assay) PMID:23173672
- trr1: trr1delta (deletion, cell growth assay) PMID:28640807
- mcm5: nda4-108 (amino_acid_mutation, Not assayed or wild type, cell growth assay) PMID:15194812; mcm5+ (wild_type, Overexpression, cell growth assay) PMID:9383050; mcm5+ (wild_type, Overexpression, cell growth assay) PMID:8838655; 1 more
- atg1801: atg1801delta (deletion, cell growth assay) PMID:27053105
- cbf11: cbf11(DBM) (amino_acid_mutation, Not assayed or wild type, cell growth assay) PMID:38482739; cbf11delta (deletion, cell growth assay) PMID:37787768; cbf11delta (deletion, cell growth assay) PMID:27053105
- arp8: arp8-4A (amino_acid_mutation, Not assayed or wild type, cell growth assay) PMID:39387272; arp8::ura4+ (disruption, Not assayed or wild type, cell growth assay) PMID:39387272
- hob3: hob3delta (deletion, cell growth assay) PMID:27053105
- prp2: mis11-453 (amino_acid_mutation, Not assayed or wild type, cell growth assay) PMID:10923022; prp2-HFY-m (amino_acid_mutation, Not assayed or wild type, cell growth assay) PMID:14730023; prp2-2 (amino_acid_mutation, Not assayed or wild type, cell growth assay) PMID:10923022; 1 more
- tea1: tea1delta (deletion, cell growth assay) PMID:37787768
- vps26: vps26delta (deletion, cell growth assay) PMID:27053105
- lsd1: lsd1delta (deletion, cell growth assay) PMID:17371846; lsd1delta (deletion, cell growth assay) PMID:17434129
- mga2: mga2delta (deletion, cell growth assay) PMID:37787768; mga2delta (deletion, cell growth assay) PMID:39652606
- stn1: stn1-75 (amino_acid_mutation, Not assayed or wild type, cell growth assay) PMID:24925530
- rpl3801 (60S ribosomal protein eL38): rpl3801delta (deletion, cell growth assay) PMID:37787768
- pkd2: pkd2+ (wild_type, Knockdown, cell growth assay) PMID:31116668; pkd2+ (wild_type, Knockdown, cell growth assay) PMID:15537393
- emc7: emc7delta (deletion, cell growth assay) PMID:25552606
- rpl1201: rpl1201delta (deletion, cell growth assay) PMID:37787768
- shd1: shd1delta (deletion, cell growth assay) PMID:34984977
- ceo5: ceo5+ (wild_type, Knockdown, cell growth assay) PMID:37162093
- toe1 (protein toe1): toe1delta (deletion, cell growth assay) PMID:37787768
- lsg1: lsg1delta (deletion, cell growth assay) PMID:37787768
- epl1: epl1-FLEx-SL1 (partial_amino_acid_deletion, Not assayed or wild type, cell growth assay) PMID:37550452; epl1-FLEx-SL5 (partial_amino_acid_deletion, Not assayed or wild type, cell growth assay) PMID:37550452
- shk2: shk2delta (deletion, cell growth assay) PMID:15821139; pak2-delta(17-273) (partial_amino_acid_deletion, Not assayed or wild type, cell growth assay) PMID:11453249
- pik3: pik3delta (deletion, cell growth assay) PMID:25552606
- dis2: dis2delta (deletion, cell growth assay) PMID:37787768
- mus7: mus7delta (deletion, cell growth assay) PMID:37787768; mus7delta (deletion, cell growth assay) PMID:17307401
- pab2 (poly(A)-binding protein Pab2): pab2delta (deletion, cell growth assay) PMID:37787768; pab2delta (deletion, cell growth assay) PMID:17213188; pab2delta (deletion, cell growth assay) PMID:41974504; 1 more
- knd1 (cullin-associated NEDD8-dissociated protein 1): knd1delta (deletion, cell growth assay) PMID:37787768
- elf1: elf1delta (deletion, cell growth assay) PMID:37787768
- mis4 (adherin Mis4): mis4-242 (amino_acid_mutation, Not assayed or wild type, cell growth assay) PMID:39916665
- SPOM_SPBPB10D8.07C: ssu4delta (deletion, cell growth assay) PMID:37787768
- atp15: atp15delta (deletion, microscopy) PMID:25651869
- laf1: laf1delta (deletion, cell growth assay) PMID:37787768
- rpl3703: rpl3703delta (deletion, cell growth assay) PMID:37787768
